# protease binding

Organism: Homo sapiens
Source: miEAA, miRPathDB GO Molecular function mature

microRNAs (16):
hsa-miR-133a-3p, hsa-miR-518c-3p, hsa-miR-182-5p, hsa-miR-29c-3p, hsa-miR-148a-3p, hsa-miR-29a-3p, hsa-let-7b-3p, hsa-miR-19a-3p, hsa-miR-18a-5p, hsa-miR-34a-5p, hsa-miR-143-3p, hsa-miR-224-5p, hsa-miR-451a, hsa-miR-200c-3p, hsa-miR-29b-3p, hsa-miR-888-5p
